microRNA set: visual perception (GO:0007601)
Species: Rattus norvegicus
Database: miEAA, GO Annotations indirect mature

microRNAs (2):
rno-let-7d-5p, rno-miR-29b-3p
